Organism: Canis lupus familiaris
Source: Gene Ontology annotations
Aspect: molecular function
Evidence codes: IBA biological aspect of ancestor; IEA electronic annotation; ISS sequence or structural similarity

Genes annotated directly (3):
- CCND1 (cyclin D1): enables, ISS
- PARP6 (poly(ADP-ribose) polymerase family member 6): enables, IBA
- CD40LG (CD40 ligand): enables, ISS; IEA

Genes annotated directly: enables, IEA (30):
- A0A8I3N6F7
- ABL1 (ABL proto-oncogene 1, non-receptor tyrosine kinase)
- ALS2 (alsin Rho guanine nucleotide exchange factor ALS2)
- AXIN1 (axin 1)
- CAB39 (calcium binding protein 39)
- CAB39L (calcium binding protein 39 like)
- CCDC88A (coiled-coil domain containing 88A)
- CCND3 (cyclin D3)
- CDK5R1 (cyclin dependent kinase 5 regulatory subunit 1)
- CNOT12 (CCR4-NOT transcription complex subunit 12)
- DAZAP2 (DAZ associated protein 2)
- DBF4B (DBF4B-CDC7 kinase regulatory subunit)
- FERMT2 (FERM domain containing kindlin 2)
- GCN1 (GCN1 activator of EIF2AK4)
- IQGAP1 (IQ motif containing GTPase activating protein 1)
- LTF (lactotransferrin)
- MAP2K1 (mitogen-activated protein kinase kinase 1)
- MAP2K2 (mitogen-activated protein kinase kinase 2)
- MAP3K13 (mitogen-activated protein kinase kinase kinase 13)
- MAPRE3 (microtubule associated protein RP/EB family member 3)
- MLST8 (MTOR associated protein, LST8 homolog)
- MOB1A
- MOB1B
- RAD50 (RAD50 double strand break repair protein)
- RICTOR (RPTOR independent companion of MTOR complex 2)
- SAV1 (salvador family WW domain containing protein 1)
- TAB1 (TGF-beta activated kinase 1 (MAP3K7) binding protein 1)
- TCL1A (TCL1 family AKT coactivator A)
- TGFB1 (transforming growth factor beta 1)
- TOPBP1 (DNA topoisomerase II binding protein 1)

Genes annotated directly: enables, IBA; IEA (6):
DELE1 ETAA1 FAM20A IGF2 PARP16 TPX2

Genes annotated directly: enables, IEA; IBA (4):
MTCP1 STRADA STRADB TCL1B

Further genes annotated to more specific terms (7):
- CCNY (cyclin Y)
- CKS1B (CDC28 protein kinase regulatory subunit 1B)
- CCNYL1 (cyclin Y like 1)
- MNAT1 (MNAT1 component of CDK activating kinase)
- CKS2 (CDC28 protein kinase regulatory subunit 2)
- CCNT1 (cyclin T1)
- CCNK (cyclin K)

GO term: protein serine/threonine kinase activator activity
Binds to and increases the activity of a protein serine/threonine kinase.
Identifier: GO:0043539
Synonyms: protein ser/thr kinase activator activity
Parent terms: is a protein kinase activator activity
Child terms with annotated genes: cyclin-dependent protein serine/threonine kinase activator activity (9)
